Kdo2-lipid A biosynthetic process
Arabidopsis thaliana, Gene Ontology annotations

The chemical reactions and pathways resulting in the formation of Kdo2-lipid A, a lipopolysaccharide (LPS) component.

Identifier: GO:0036104
Synonyms: 3-deoxy-d-manno-octulosonic acid-lipid A biosynthesis; Kdo2-lipid A anabolism; Kdo2-lipid A biosynthesis; Kdo2-lipid A formation; Kdo2-lipid A synthesis
Parent terms: is a phospholipid biosynthetic process; is a glycolipid biosynthetic process; is a dicarboxylic acid biosynthetic process; is a lipooligosaccharide biosynthetic process; is a fatty acid derivative biosynthetic process
Aspect: biological process
Evidence codes: IEA electronic annotation

Genes annotated directly (1):
- KDTA (KDO transferase A): involved in, IEA
